Organism: Macaca mulatta
Source: Gene Ontology annotations
Aspect: molecular function
Evidence codes: IEA electronic annotation; ISS sequence or structural similarity

Genes annotated directly (1):
- HMGB1 (high mobility group box 1): enables, ISS

Genes annotated directly: enables, IEA (4):
- ABL1 (ABL proto-oncogene 1, non-receptor tyrosine kinase)
- BLM (BLM RecQ like helicase)
- NEIL3 (nei like DNA glycosylase 3)
- WRN (WRN RecQ like helicase)

GO term: bubble DNA binding
Binding to DNA segment that contains a bubble. A bubble occurs when DNA contains a region of unpaired, single-stranded DNA flanked on both sides by regions of paired, double-stranded DNA.
Identifier: GO:0000405
Parent terms: is a DNA secondary structure binding
